Organism: Bos taurus
Source: Gene Ontology annotations
Aspect: molecular function
Evidence codes: IBA biological aspect of ancestor; IEA electronic annotation

Genes annotated directly: enables, IEA; IBA (12):
KIF20B KIF20A KIF2A KIF7 KIF6 KIF22 KIF15 KIF27 F1N4G9 KIF13A KIF2B KIF12

Genes annotated directly: enables, IEA (35):
- CENPE (centromere protein E)
- DNAH5 (dynein axonemal heavy chain 5)
- DNAI2 (dynein axonemal intermediate chain 2)
- KIF11 (kinesin family member 11)
- KIF13B (kinesin family member 13B)
- KIF14 (kinesin family member 14)
- KIF16B (kinesin family member 16B)
- KIF17 (kinesin family member 17)
- KIF18A (kinesin family member 18A)
- KIF18B (kinesin family member 18B)
- KIF19 (kinesin family member 19)
- KIF1A (kinesin family member 1A)
- KIF1B (kinesin family member 1B)
- KIF1C (kinesin family member 1C)
- KIF21A (kinesin family member 21A)
- KIF21B (kinesin family member 21B)
- KIF23 (kinesin family member 23)
- KIF24 (kinesin family member 24)
- KIF25 (kinesin family member 25)
- KIF26A (kinesin family member 26A)
- KIF26B (kinesin family member 26B)
- KIF28 (kinesin family member 28)
- KIF2C (kinesin family member 2C)
- KIF3A (kinesin family member 3A)
- KIF3B (kinesin family member 3B)
- KIF3C (kinesin family member 3C)
- KIF4A (kinesin family member 4A)
- KIF5A (kinesin family member 5A)
- KIF5B (kinesin family member 5B)
- KIF5C (kinesin family member 5C)
- KIF9 (kinesin family member 9)
- KIFC1 (kinesin family member C1)
- KIFC2 (kinesin family member C2)
- KIFC3 (kinesin family member C3)
- STARD9 (StAR related lipid transfer domain containing 9)

Further genes annotated to more specific terms (12):
DNAH1, DNAH11, DNAH12, DNAH14, DNAH2, DNAH3, DNAH6, DNAH7, DNAH8, DNAH9, DYNC1H1, DYNC2H1

GO term: microtubule motor activity
A motor activity that generates movement along a microtubule, driven by ATP hydrolysis.
Identifier: GO:0003777
Synonyms: ATP-dependent microtubule motor activity
Parent terms: is a cytoskeletal motor activity; is a polypeptide conformation or assembly isomerase activity; is a ATP-dependent activity
Child terms with annotated genes: minus-end-directed microtubule motor activity (13); plus-end-directed microtubule motor activity (13)
